Organism: Macaca mulatta
Source: Gene Ontology annotations
Aspect: cellular component
Evidence codes: IBA biological aspect of ancestor; IEA electronic annotation

Genes annotated directly (3):
- NSFL1C (NSFL1 cofactor): part of, IBA
- UBXN2A (UBX domain protein 2A): part of, IBA; IEA
- UBXN2B (UBX domain protein 2B): part of, IBA; IEA

Genes annotated directly: part of, IEA (17):
AFG2A AIRIM AMFR BPTF CINP DERL1 F6TSW2 FAF1 MYOD1 PEX1 PEX26 PEX6 PLAA PTPA RBBP7 UBXN6 VCP

Further genes annotated to more specific terms (124):
ARID1B, ARID1A, MTA1, SMARCA1, INO80, BAZ2A, KAT5, ACTR6, POLE3, RUVBL1, GATAD2B, ZNHIT1, CHD5, A0A5F7Z9X7, BACC1, ATP6V0B, PBRM1, SS18L1, ACTR8, INO80B, BICRAL, MTA3, DEK, DPF1, A0A5F7ZQX1,
BAZ1B, ATP6V1D, NFRKB, UCHL5, LOC114677611, RSF1, SMARCD1, ATP6V0A1, RUVBL2, BRD9, CFDP1, ATP6V1G2, ACTL6A, BCL11B, ATP6V1E2, PHF10, SMARCA5, SMARCE1, ACTL6B, ACTR5, SMARCD3, LOC107000847, ATP6V1C2, BCL7B, F7E5P0,
CHRAC1, ATP6V1F, A0A5F8A8A4, MYBBP1A, ERCC6, VMA12, DMAP1, ING3, SMARCC1, YY1, MBD2, LOC712644, ATP6V1G3, TCIRG1, DDX21, ATP6V0A4, HDAC2, ATP6V0E1, DPF3, SMARCC2, INO80E, SMARCD2, BRD8, BAZ1A, DPH2,
ATP6V0A2, HDAC1, SS18, INO80C, VPS72, VMA22, TFPT, ARID2, SRCAP, ATP6V0D1, ATP6V0E2, ATP6V1C1, MBD3, BCL7A, SF3B1, LOC697938, ATP6V1B2, ATP6V1B1, ATP6V1A, ATP6V1G1, ANP32E, LOC114669790, BCL11A, MTA2, RBBP4,
INO80D, CHD3, CECR2, HMGXB4, SMARCB1, MCRS1, SPAAR, ATP6V1E1, ATP6AP2, ATP6V1H, BCL7C, LUZP1, CDK2AP1, CHD4, EP400, ATP6AP1, ATP6V0D2, GATAD2A, CDK2AP2, LOC114669758, SMARCA2, SMARCA4, ATP6V0C, BICRA

GO term: ATPase complex
A protein complex which is capable of ATPase activity.
Identifier: GO:1904949
Parent terms: is a catalytic complex
Child terms with annotated genes: proton-transporting V-type ATPase complex (34); SWI/SNF superfamily-type complex (92)
